cfa-miR-1
Canis lupus familiaris, miRDB v6.0

Method: targets predicted by MirTarget, scored from 50 to 100; a score above 80 is most likely real

Predicted targets, score 80 to 90 (77):
ADAR AJUBA ANKIB1 AP1S1 API5 ARPC1A ASH2L ATP6V1B2 BAG4 BOLL BSCL2 CLCN3 CNN3 CPEB1 CREBL2 DDX5 EDN1 ENPP5 ERP27 FAM117B FAM168A FBXO33 FGF14 GDAP1L1 GNAT2
GRK6 HNRNPU HSP90B1 HSPD1 KAT6A KRIT1 KTN1 LMAN1 LOC100683370 LOC100685083 LOC611908 LUC7L3 MAP1A MATR3 MGAT4A MIPOL1 MSANTD2 NBEA NFAT5 NFATC3 NRP1 NUCLEOLIN PDIK1L PGRMC1 PIK3C2A
PPIB RARB RNF145 SAMD8 SEMA6D SLC25A25 SLC25A30 SLC30A6 SLC38A3 SLC8A2 SNX5 SPARCL1 SPRED1 SRSF1 SRSF9 STC2 TMEM106B TMSB4X TWF1 TXK UNC119B UTP11 VAMP4 WDR48 ZFP36L2
ZNF280D ZNF281

Predicted targets, score 90 to 100 (40):
GJA1, SFRP1, ZBTB41, CAAP1, SNX2, SYN3, KCNIP3, IP6K2, PDE7A, ADPGK, TASL, SCAF11, CDK14, FNDC3A, HIGD1A, MMD, GPR137C, XPO6, SS18, CFAP221, RIT2, TRA2B, NEDD9, C1H18orf63, GCH1,
PRKCE, SMIM14, HMCN1, EIF4E, TMEM178A, TNKS2, MAP4K3, C37H2orf69, PRLR, ETS1, ELP3, PLPPR4, HACE1, GZMA, HACD3

Transcript models since retired from RefSeq, score 80 or more (192):
XM_005622942, XM_844926, XM_005628806, XM_014121487, XM_005623430, XM_005633528, XM_014121229, XM_014113333, XM_014118865, XM_542656, XM_014110986, XM_005629808, XM_539446, XM_014120201, XM_014121837, XM_014119963, XM_005629555, XM_014110989, XM_005633526, XM_005626403, XM_005632037, XM_014113291, XM_005633887, XM_844324, XM_014120213,
XM_014120209, XM_014112459, XM_014115484, XM_005628562, XM_014111764, XM_014111036, XM_014111762, XM_005623427, XM_014121490, XM_014121488, XM_014120199, XM_014120352, XM_005626405, XM_005629556, XM_005628495, XM_005615251, XM_005633266, XM_005630373, XM_014117386, XM_014106379, XM_014110985, XM_003431951, XM_014112001, XM_014120204, XM_005632039,
XM_014120206, XM_534828, XM_014120207, XM_014121535, XM_014122412, XM_003433555, XM_014114809, XM_005627415, XM_005633264, XM_005625933, XM_005633525, XM_014121489, XM_014121230, XM_005633889, XM_005640497, XM_005625572, XM_014119640, XM_859534, XM_545957, XM_005631614, XM_005615250, XM_014117678, XM_005623005, XM_005640334, XM_005639162,
XM_005628493, XM_850079, XM_014118487, XM_005615814, XM_014120200, XM_014120203, XM_005630374, XM_005623003, XM_014110988, XM_005615254, XM_014120208, XM_014110983, XM_014110984, XM_014122251, XM_005623429, XM_005623431, XM_014116657, XM_005628505, XM_014114806, XM_014110710, XM_005640496, XM_005622446, XM_014110709, XM_014118946, XM_005623428,
XM_014110776, XM_014117660, XM_005622295, XM_014120210, XM_005622524, XM_005635616, XM_005623432, XM_014110981, XM_005622275, XM_014121802, XM_014110982, XM_005623340, XM_005636951, XM_014107587, XM_014107375, XM_014121863, XM_014119639, XM_014112915, XM_014115445, XM_014120211, XM_005635613, XM_005619569, XM_014120563, XM_005633265, XM_005626407,
XM_014111763, XM_005618387, XM_545196, XM_014120227, XM_005630377, XM_005635617, XM_014118253, XM_014112455, XM_005621384, XM_005619075, XM_005622447, XM_014110707, XM_005615256, XM_005633529, XM_014110708, XM_005620768, XM_005638382, XM_005632038, XM_005620767, XM_005633892, XM_849416, XM_005634752, XM_005638154, XM_014115519, XM_014120202,
XM_014121227, XM_014109459, XM_005626406, XM_005630379, XM_005615252, XM_005622943, XM_005615249, XM_005628793, XM_005622448, XM_014118895, XM_005630378, XM_014110987, XM_014118936, XM_014109528, XM_005618389, XM_005626404, XM_014122250, XM_005628506, XM_533443, XM_005633263, XM_005640337, XM_003432496, XM_005633890, XM_005633891, XM_005615815,
XM_014122621, XM_846266, XM_014115492, XM_005635615, XM_014120205, XM_005629807, XM_014120214, XM_014120212, XM_005623339, XM_014118125, XM_005635468, XM_014113332, XM_014118938, XM_537455, XM_861842, XM_014111761, XM_005640336
